Organism: Homo sapiens
Source: DisGeNET, all sources
Class: Sign or Symptom

Score below 0.1, mostly text-mined (16):
- MAPT (microtubule associated protein tau)
- TH (tyrosine hydroxylase)
- COMT (catechol-O-methyltransferase)
- CSF2 (colony stimulating factor 2)
- HTT (huntingtin)
- HSF1 (heat shock transcription factor 1)
- HSPA1A (heat shock protein family A (Hsp70) member 1A)
- HSPA4 (heat shock protein family A (Hsp70) member 4)
- LAMC2 (laminin subunit gamma 2)
- MAOB (monoamine oxidase B)
- PRNP (prion protein (Kanno blood group))
- RPS6KA1 (ribosomal protein S6 kinase A1)
- SCN8A (sodium voltage-gated channel alpha subunit 8)
- SNCA (synuclein alpha)
- SOD1 (superoxide dismutase 1)
- ORAI1 (ORAI calcium release-activated calcium modulator 1)

Disease: Motor disturbances
UMLS: C2220255
